Organism: Schizosaccharomyces pombe
Source: PomBase single-locus phenotype annotations

Genes whose perturbation gives this phenotype (1):
- moe1 (translation initiation factor eIF3d): moe1delta (deletion, western blot used in manual assertion) PMID:19672306

Phenotype: decreased protein level during cellular response to caffeine
A cell phenotype observed in the vegetative growth phase of the life cycle in which the amount of protein measured in a cell during a cellular response to caffeine is lower than normal. Total protein or a specific protein may be affected.
Identifier: FYPO:0003007
Synonyms: decreased protein level during cellular response to caffeine during vegetative growth; reduced protein level during cellular response to caffeine
Parent terms: is a decreased protein level during vegetative growth
